Phenotype: Autophagic vacuoles
Species: Homo sapiens
Database: Human Phenotype Ontology gene annotations
Description: The lysosomal-vacuolar pathway has a role in the controlled intracellular digestion of macromolecules such as protein complexes and organelles. This feature refers to the presence of an abnormally increased number of autophagic vacuoles in muscle tissue.
Identifier: HP:0003736
Parent terms: is a Abnormal muscle fiber morphology

Genes with this phenotype in their diseases (8):
- RILPL1 (Rab interacting lysosomal protein like 1): oculopharyngodistal myopathy 4 (OMIM:619790, 1/2)
- LRP12 (LDL receptor related protein 12): oculopharyngodistal myopathy 1 (OMIM:164310)
- LDB3 (LIM domain binding 3): myofibrillar myopathy 4 (OMIM:609452)
- ACTA1 (actin alpha 1, skeletal muscle): Zebra body myopathy (ORPHA:97240, very frequent)
- CRYAB (crystallin alpha B): Alpha-B crystallin-related late-onset myopathy (ORPHA:399058, frequent)
- ACTN2 (actinin alpha 2): myopathy, distal, 6, adult-onset, autosomal dominant (OMIM:618655)
- TNPO3 (transportin 3): autosomal dominant limb-girdle muscular dystrophy type 1F (OMIM:608423)
- MYOT (myotilin): Distal myotilinopathy (ORPHA:98911, frequent)
